Organism: Saccharomyces cerevisiae
Source: YeastEnrichr library GO Biological Process 2018
Set type: genes annotated to a Gene Ontology biological process

Genes (17):
BEM4, BOI2, CDC42, CLA4, EXO70, GEM1, RDI1, RHO1, RHO2, RHO3, RHO4, RHO5, SKM1, SLG1, STE20, WSC2, WSC3

Gene list: Rho protein signal transduction (GO:0007266)
